Set: RGC1
Species: Saccharomyces cerevisiae
Database: YeastEnrichr library PPI Hubs BioGRID 2018
Set type: interaction partners of the named gene

Genes (52):
GCN2 PIL1 CRM1 ERB1 RGC1 PWP1 TOS3 HMT1 PSY2 ISW1 ISR1 IPL1 KIN1 FPR3 MPS1 KIN2 NAM7 PUF3 ATG1 RRS1 YCK1 TPK1 RLP7 SNF1 RIO2
YVH1 PHO80 IME2 KSS1 HOG1 NOG1 PTK2 NOP7 ASK10 FUS3 CDC5 HHF1 CMP2 MYO1 PCL10 YCF1 DHH1 CLA4 CCR4 ULP2 UBP15 SBA1 MCK1 VHS1 HHF2
BMH1 HSE1
